Gene set: CIC1
Species: Saccharomyces cerevisiae
Database: YeastEnrichr library PPI Hubs BioGRID 2018
Set type: interaction partners of the named gene

Genes (149):
- ALB1 (Alb1p)
- APM1 (Apm1p)
- ARX1 (putative hydrolase)
- BCK1 (mitogen-activated protein kinase kinase kinase BCK1)
- BRX1 (ribosome biogenesis protein BRX1)
- BUD20 (Bud20p)
- CBF5 (pseudouridine synthase CBF5)
- CCR4 (CCR4-NOT core exoribonuclease subunit CCR4)
- CDC4 (SCF ubiquitin ligase complex subunit CDC4)
- CIC1 (Cic1p)
- CKA1 (casein kinase 2 catalytic subunit CKA1)
- CKA2 (casein kinase 2 catalytic subunit CKA2)
- CRM1 (exportin CRM1)
- DBP10 (ATP-dependent RNA helicase DBP10)
- DBP2 (DEAD-box ATP-dependent RNA helicase DBP2)
- DHH1 (DExD/H-box ATP-dependent RNA helicase DHH1)
- DIA2 (DNA-binding SCF ubiquitin ligase subunit DIA2)
- DNL4 (DNA ligase (ATP) DNL4)
- DRS1 (putative ATP-dependent RNA helicase)
- DSN1 (MIND complex subunit DSN1)
- EBP2 (Ebp2p)
- ELA1 (elongin A)
- ERB1 (ribosome biogenesis protein ERB1)
- FRK1 (protein kinase FRK1)
- FUN12 (translation initiation factor eIF5B)
- GLC7 (type 1 serine/threonine-protein phosphatase catalytic subunit GLC7)
- HAP2 (transcription activator HAP2)
- HAS1 (ATP-dependent RNA helicase HAS1)
- HRK1 (putative serine/threonine protein kinase HRK1)
- HTA2 (histone H2A)
- HTZ1 (histone H2AZ)
- IPI1 (Ipi1p)
- IPI3 (chromatin-binding/pre-rRNA-processing protein IPI3)
- JJJ1 (Jjj1p)
- KRE33 (ribosome biosynthesis protein KRE33)
- LOC1 (Loc1p)
- LSM1 (Lsm1p)
- MAK11 (Mak11p)
- MAK21 (RNA-binding ribosome biosynthesis protein MAK21)
- MAK5 (ATP-dependent RNA helicase)
- MMS22 (Mms22p)
- MPT5 (Mpt5p)
- MRT4 (ribosome assembly factor MRT4)
- MSS116 (ATP-dependent RNA helicase)
- MYO1 (myosin 1)
- NIP7 (ribosome biosynthesis protein NIP7)
- NOC2 (mRNA-binding ribosome synthesis protein NOC2)
- NOC3 (Noc3p)
- NOC4 (ribosome biosynthesis protein NOC4)
- NOG1 (putative GTPase NOG1)
- NOG2 (putative GTPase NOG2)
- NOP1 (rRNA methyltransferase NOP1)
- NOP12 (rRNA-processing protein NOP12)
- NOP13 (Nop13p)
- NOP14 (snoRNA-binding rRNA-processing protein NOP14)
- NOP15 (rRNA-binding ribosome biosynthesis protein NOP15)
- NOP16 (Nop16p)
- NOP2 (rRNA (cytosine-C5-)-methyltransferase NOP2)
- NOP4 (mRNA-binding ribosome biosynthesis protein NOP4)
- NOP53 (Nop53p)
- NOP56 (snoRNP complex protein NOP56)
- NOP58 (RNA-processing protein NOP58)
- NOP6 (Nop6p)
- NOP7 (mRNA-binding ribosome synthesis protein NOP7)
- NSA1 (ribosome biosynthesis protein NSA1)
- NSA2 (rRNA-processing protein NSA2)
- NUG1 (RNA-binding GTPase NUG1)
- NUP116 (FG-nucleoporin NUP116)
- ORC1 (origin recognition complex subunit 1)
- PAT1 (deadenylation-dependent mRNA-decapping factor PAT1)
- PDE2 (3',5'-cyclic-nucleotide phosphodiesterase PDE2)
- PKH3 (protein kinase PKH3)
- PRE2 (proteasome core particle subunit beta 5)
- PRE4 (proteasome core particle subunit beta 7)
- PRE6 (proteasome core particle subunit alpha 4)
- PRP43 (DEAH-box ATP-dependent RNA helicase PRP43)
- PUF2 (Puf2p)
- PUF3 (mRNA-binding protein PUF3)
- PUF6 (Puf6p)
- PWP1 (rRNA-processing protein PWP1)
- RDN25-1 (25S ribosomal RNA)
- RDN25-2 (25S ribosomal RNA)
- RDN58-1 (5.8S ribosomal RNA)
- RDN58-2 (5.8S ribosomal RNA)
- REA1 (AAA family ATPase midasin)
- REG1 (protein phosphatase regulator REG1)
- RIX1 (Rix1p)
- RIX7 (putative AAA family ATPase RIX7)
- RLP24 (ATPase-activating ribosome biosynthesis protein)
- RLP7 (Rlp7p)
- RPC82 (DNA-directed RNA polymerase III subunit C82)
- RPF1 (rRNA-binding ribosome biosynthesis protein RPF1)
- RPF2 (rRNA-binding ribosome biosynthesis protein RPF2)
- RPL10 (60S ribosomal protein uL16 RPL10)
- RPL12A (60S ribosomal protein uL11 RPL12A)
- RPL13A (60S ribosomal protein eL13 RPL13A)
- RPL14A (60S ribosomal protein eL14 RPL14A)
- RPL16A (60S ribosomal protein uL13 RPL16A)
- RPL17A (60S ribosomal protein uL22 RPL17A)
- RPL1A (60S ribosomal protein uL1 RPL1A)
- RPL20A (60S ribosomal protein eL20 RPL20A)
- RPL23A (60S ribosomal protein uL14 RPL23A)
- RPL25 (60S ribosomal protein uL23 RPL25)
- RPL27A (60S ribosomal protein eL27 RPL27A)
- RPL28 (60S ribosomal protein uL15 RPL28)
- RPL3 (60S ribosomal protein uL3 RPL3)
- RPL30 (60S ribosomal protein eL30 RPL30)
- RPL31A (60S ribosomal protein eL31 RPL31A)
- RPL32 (60S ribosomal protein eL32 RPL32)
- RPL33A (60S ribosomal protein eL33 RPL33A)
- RPL35A (60S ribosomal protein uL29 RPL35A)
- RPL36B (60S ribosomal protein eL36 RPL36B)
- RPL38 (60S ribosomal protein eL38 RPL38)
- RPL39 (60S ribosomal protein eL39 RPL39)
- RPL4B (60S ribosomal protein uL4 RPL4B)
- RPL5 (60S ribosomal protein uL18 RPL5)
- RPL7A (60S ribosomal protein uL30 RPL7A)
- RPL8B (60S ribosomal protein eL8 RPL8B)
- RPS15 (40S ribosomal protein uS19 RPS15)
- RPS21A (40S ribosomal protein eS21 RPS21A)
- RPS22A (40S ribosomal protein uS8 RPS22A)
- RPS26A (40S ribosomal protein eS26 RPS26A)
- RPT1 (proteasome regulatory particle base subunit RPT1)
- RRP1 (Rrp1p)
- RRP12 (mRNA-binding protein RRP12)
- RRP17 (rRNA-processing protein RRP17)
- RRP5 (Rrp5p)
- RRS1 (ribosome biogenesis protein RRS1)
- RSA4 (Rsa4p)
- SBP1 (Sbp1p)
- SCL1 (proteasome core particle subunit alpha 1)
- SDA1 (Sda1p)
- SPB1 (27S pre-rRNA (guanosine2922-2'-O)-methyltransferase)
- SPB4 (ATP-dependent RNA helicase SPB4)
- SSF1 (rRNA-binding ribosome biosynthesis protein)
- SSF2 (rRNA-binding ribosome biosynthesis protein)
- TIF6 (translation initiation factor 6)
- UBP10 (ubiquitin-specific protease UBP10)
- UBP3 (mRNA-binding ubiquitin-specific protease UBP3)
- ULP2 (SUMO protease ULP2)
- URB1 (Urb1p)
- UTP10 (snoRNA-binding rRNA-processing protein UTP10)
- UTP15 (snoRNA-binding rRNA-processing protein UTP15)
- VAM6 (Vam6p)
- XRN1 (chromatin-binding exonuclease XRN1)
- YRA1 (RNA-binding protein YRA1)
- YTM1 (Ytm1p)
- YVH1 (tyrosine protein phosphatase YVH1)
- ZUO1 (zuotin)
